Organism: Xenopus laevis
Source: Alliance of Genome Resources disease annotations
Evidence codes: IEA electronic annotation

Associated genes (6):
- bmper.L (BMP binding endothelial regulator L homeolog): implicated via orthology, IEA based on BMPER (Hsa)
- efnb1.L (ephrin B1 L homeolog): implicated via orthology, IEA based on EFNB1 (Hsa)
- rspo2.L (R-spondin 2 L homeolog): implicated via orthology, IEA based on RSPO2 (Hsa)
- rspo2.S (R-spondin 2 S homeolog): implicated via orthology, IEA based on RSPO2 (Hsa)
- tbx15.L (T-box 15 L homeolog): implicated via orthology, IEA based on TBX15 (Hsa)
- tbx15.S (T-box 15 S homeolog): implicated via orthology, IEA based on TBX15 (Hsa)

Further genes annotated to more specific terms (196):
alx4.L, alx4.S, bbs9.L, bhlha9.L, bhlha9.S, bmp2.L, bmp2.S, bmpr1b.L, bmpr1b.S, c2cd3.S, cacna1c.L, cacna1c.S, ccnq.S, chrng.L, chsy1.L, chsy1.S, chuk.S, cilk1.L, crebbp.L, crebbp.S, ddx59.L, dhodh.L, dhrs3.L, dhrs3.S, dmrt2.L,
dmrt2.S, ednra.L, ednra.S, eftud2.L, eftud2.S, ep300.L, ep300.S, erf.L, erf.S, evc.L, evc2.L, fgf10.L, fgf10.S, fgf16.L, fgf16.S, fgf9.L, fgf9.S, fgfr1.L, fgfr1.S, fgfr2.L, fgfr2.S, fgfr3.L, fgfr3.S, flna.L, flna.S,
flnb.L, fras1.L, fras1.S, frem1.L, frem1l.L, frem2.L, frem2.S, gdf3.S, gdf5.L, gdf5.S, gdf6.L, gdf6.S, gja1.L, gja1.S, gli3.L, gli3.S, grip1.L, grip1.S, hdac6.L, hes7.2.L, hes7.2.S, hes7.L, hes7.S, hoxa11.S, hoxd13.L,
hoxd13.S, ift122.L, ift122p.S, ift140.L, ift43.L, ift57.S, ihh.L, ihh.S, il11ra.L, intu.S, irf6.2.L, irf6.2.S, irf6.S, KIAA0753.S, lfng.L, lfng.S, lmbr1.L, lrp4.L, lrp4.S, masp1.L, masp1.S, megf8.L, megf8.S, msx2.L, msx2.S,
myh3.L, myh3.S, myo18b.L, nbas.L, nectin1.L, nectin1.S, nedd4l.L, nedd4l.S, nek1.L, nek1.S, nog.L, nog.S, ofd1.L, p4hb.L, p4hb.S, pde4d.L, pde4d.S, pigb.L, pigb.S, polr1a.L, polr1b.L, polr1c.L, polr1d.2.L, por.L, por.S,
porcn.L, ppp3ca.L, ppp3ca.S, prkar1a.L, prkar1a.S, pthlh.L, pthlh.S, rab23.S, rab34.L, rab34.S, ripk4.L, ripk4.S, ripply2.2.L, ripply2.2.S, ripply2.L, ripply2.S, ror2.L, ror2.S, rps23.L, rps23.S, runx2.L, runx2.S, scnm1.L, sec24d.L, sec24d.S,
sf3b2.L, sf3b2.S, sf3b4.L, sf3b4.S, shh.L, shh.S, slc26a2.2.L, slc26a2.2.S, slc26a2.L, slc26a2.S, smad2.L, smad2.S, smad3.L, smad3.S, smad6.2.L, smad6.L, smad6.S, smo.L, smo.S, specc1l.L, specc1l.S, tbc1d32.L, tbx4.L, tbx4.S, tcf12.L,
tcf12.S, tcof1.S, tctn3.L, tgfb2.L, tgfb2.S, tgfbr1.L, tgfbr1.S, tgfbr2.L, tgfbr2.S, tmem107.L, tpm2.L, tpm2.S, tsr2.L, tsr2.S, twist1.L, twist1.S, wdpcp.L, wdr35.S, zrsr2.L, zswim6.L, zswim6.S

Disease: dysostosis
A bone development disease that results in defective ossification of bone.
Identifier: DOID:1934
Synonyms: dysostoses
Parent terms: is a bone development disease
Child terms with annotated genes: spondylocostal dysostosis (12); brachydactyly (25); acrofrontofacionasal dysostosis (3); acrofacial dysostosis (5); contractures, pterygia, and spondylocarpotarsal fusion syndrome (5); Cenani-Lenz syndactyly syndrome (2); Laurin-Sandrow syndrome (1); Klippel-Feil syndrome (4); synostosis (133); acrodysostosis (4); Rubinstein-Taybi syndrome (4); focal dermal hypoplasia (1); orofaciodigital syndrome (15)
